Organism: Homo sapiens
Source: GenCC gene-disease validity submissions

Genes (2):
- NPC1 (NPC intracellular cholesterol transporter 1): supportive (autosomal recessive, Orphanet) PMID:20301473
- NPC2 (NPC intracellular cholesterol transporter 2): supportive (autosomal recessive, Orphanet) PMID:20301473

Disease: Niemann-Pick disease type C, late infantile neurologic onset
Identifier: MONDO:0016308
